Organism: Homo sapiens
Source: Harmonizome dataset Pathway Commons Protein-Protein Interactions
Set type: interacting protein
Association: protein-protein associations from low-throughput or high-throughput protein-protein interaction data
Measurement: association by data aggregation

Genes (7):
UBE2D2, EFNB2, MUSK, LNX2, BMPR2, SMAD3, LNX1

Set: PDZRN3
PDZ domain containing ring finger 3. This gene encodes a member of the LNX (Ligand of Numb Protein-X) family of RING-type ubiquitin E3 ligases. This protein may function in vascular morphogenesis and the differentiation of adipocytes, osteoblasts and myoblasts. This protein may be targeted for degradation by the human papilloma virus E6 protein. Alternative splicing results in multiple transcript variants. [provided by RefSeq, Dec 2014] (NCBI Entrez Gene Database, 23024)
Link: http://www.ncbi.nlm.nih.gov/gene/23024
